Compound: CHEMBL99516
Species: Homo sapiens
Database: DSigDB
Evidence: text mining of abstracts

Genes named with it (4):
- CD59 (CD59 molecule (CD59 blood group)): PMID 23226042, 22642361, 23225880, 24198205, 21918174, 23850806
- BCL2 (BCL2 apoptosis regulator): PMID 20425394, 24085367, 22143061, 21317446, 21326166
- MTR (5-methyltetrahydrofolate-homocysteine methyltransferase): PMID 23208729, 22171583, 23448220, 20420497, 22766059, 22673950
- TP53 (tumor protein p53): PMID 23992101, 23720127, 22143061, 21317446, 20404796
